Organism: Homo sapiens
Source: Harmonizome dataset COMPARTMENTS Text-mining Protein Localization Evidence Scores
Set type: cellular component
Association: protein-cellular component associations from automated text-mining of biomedical literature
Measurement: association by text-mining

Genes (13):
OGDH, PDHX, DLST, SP100, IDH2, PRODH, TKT, SDHB, PC, LBR, GLUL, MDH2, MDH1

Gene set: oxoglutarate dehydrogenase complex
A complex of multiple copies of three enzymatic components: oxoglutarate dehydrogenase (lipoamide) ; EC:1.2.4.2 (E1), dihydrolipoamide S-succinyltransferase ; EC:2.3.1.61 (E2) and dihydrolipoamide dehydrogenase ; EC:1.8.1.4 (E3); catalyzes the overall conversion of 2-oxoglutarate to succinyl-CoA and carbon dioxide (CO2). (Gene Ontology, GO_0045252)
